Organism: Homo sapiens
Source: Harmonizome dataset GeneRIF Biological Term Annotations
Set type: biological term
Association: gene-biological term associations from literature-supported statements describing functions of genes
Measurement: association by literature curation

Genes (96):
- ABCC8 (ATP binding cassette subfamily C member 8)
- ACVRL1 (activin A receptor like type 1)
- ADAMTS13 (ADAM metallopeptidase with thrombospondin type 1 motif 13)
- ADRB2 (adrenoceptor beta 2)
- ANGPT1 (angiopoietin 1)
- ANGPT2 (angiopoietin 2)
- ANXA2 (annexin A2)
- APOE (apolipoprotein E)
- ARMS2 (age-related maculopathy susceptibility 2)
- AVP (arginine vasopressin)
- BDNF (brain derived neurotrophic factor)
- BMPR2 (bone morphogenetic protein receptor type 2)
- CASP3 (caspase 3)
- CCL11 (C-C motif chemokine ligand 11)
- CD163 (CD163 molecule)
- CD209 (CD209 molecule)
- CD58 (CD58 molecule)
- CDKN2B-AS1 (CDKN2B and CDKN2A antisense cis and trans regulatory RNA 1)
- CFI (complement factor I)
- CIRBP (cold inducible RNA binding protein)
- CMA1 (chymase 1)
- COL4A1 (collagen type IV alpha 1 chain)
- CST3 (cystatin C)
- CXCL8 (C-X-C motif chemokine ligand 8)
- CYP2C9 (cytochrome P450 family 2 subfamily C member 9)
- ENG (endoglin)
- F13A1 (coagulation factor XIII A chain)
- F2R (coagulation factor II thrombin receptor)
- F5 (coagulation factor V)
- F8 (coagulation factor VIII)
- FLT1 (fms related receptor tyrosine kinase 1)
- FN1 (fibronectin 1)
- GDF2 (growth differentiation factor 2)
- GNAQ (G protein subunit alpha q)
- HBA1 (hemoglobin subunit alpha 1)
- HFE (homeostatic iron regulator)
- HIF1A (hypoxia inducible factor 1 subunit alpha)
- HLA-A (major histocompatibility complex, class I, A)
- HLA-DRB1 (major histocompatibility complex, class II, DR beta 1)
- HMGB1 (high mobility group box 1)
- HMOX1 (heme oxygenase 1)
- ICAM1 (intercellular adhesion molecule 1)
- ICAM2 (intercellular adhesion molecule 2)
- IFNB1 (interferon beta 1)
- IL10 (interleukin 10)
- IL1B (interleukin 1 beta)
- IL21 (interleukin 21)
- IL6 (interleukin 6)
- ITGA4 (integrin subunit alpha 4)
- ITGB1 (integrin subunit beta 1)
- ITGB3 (integrin subunit beta 3)
- JAM3 (junctional adhesion molecule 3)
- JUN (Jun proto-oncogene, AP-1 transcription factor subunit)
- KDR (kinase insert domain receptor)
- LTA (lymphotoxin alpha)
- MAPK1 (mitogen-activated protein kinase 1)
- MAPK14 (mitogen-activated protein kinase 14)
- MBTPS1 (membrane bound transcription factor peptidase, site 1)
- MIR124-1 (microRNA 124-1)
- MIR124-2 (microRNA 124-2)
- MIR124-3 (microRNA 124-3)
- MIR16-1 (microRNA 16-1)
- MIR210 (microRNA 210)
- MMP9 (matrix metallopeptidase 9)
- MTHFR (methylenetetrahydrofolate reductase)
- MX1 (MX dynamin like GTPase 1)
- NFKB1 (nuclear factor kappa B subunit 1)
- NLRP3 (NLR family pyrin domain containing 3)
- NOS2 (nitric oxide synthase 2)
- NUCLEOLIN (nucleolin multifunctional protein)
- P2RY12 (purinergic receptor P2Y12)
- PLAT (plasminogen activator, tissue type)
- PLG (plasminogen)
- PROC (protein C, inactivator of coagulation factors Va and VIIIa)
- PTGDS (prostaglandin D2 synthase)
- RAMP1 (receptor activity modifying protein 1)
- S100A10 (S100 calcium binding protein A10)
- SEMA4D (semaphorin 4D)
- SERPINA3 (serpin family A member 3)
- SMAD4 (SMAD family member 4)
- TAP1 (transporter 1, ATP binding cassette subfamily B member)
- TFRC (transferrin receptor)
- TGFB1 (transforming growth factor beta 1)
- THBD (thrombomodulin)
- THBS1 (thrombospondin 1)
- TLR4 (toll like receptor 4)
- TLR8 (toll like receptor 8)
- TLR9 (toll like receptor 9)
- TNF (tumor necrosis factor)
- TNFRSF1A (TNF receptor superfamily member 1A)
- TPSAB1 (tryptase alpha/beta 1)
- VCAM1 (vascular cell adhesion molecule 1)
- VEGFA (vascular endothelial growth factor A)
- VKORC1 (vitamin K epoxide reductase complex subunit 1)
- VTN (vitronectin)
- VWF (von Willebrand factor)

Gene set: hemorrhagic
